Organism: Caenorhabditis elegans
Source: WormEnrichr library Coexpression Predicted GO Biological Process 2018
Set type: genes predicted for the term from their co-expression with genes already linked to it

Genes (171):
Y71F9AR.2 atf-2 sfrp-1 unc-115 cwn-1 ncap-1 col-76 mab-20 sgn-1 W03F9.4 bro-1 peb-1 ceh-20 unc-69 tbx-2 skr-1 ttr-52 hch-1 sorf-1 cdh-3 ift-74 nsy-4 mig-1 ldb-1 ric-19
snrp-40.1 hlh-15 apm-3 D1005.2 nphp-1 dyf-18 osm-6 sup-9 calf-1 tlp-1 B0205.4 egl-46 aat-3 arr-1 wts-1 F41E7.2 mls-2 osm-12 osm-5 eya-1 plx-2 ttx-1 aptf-1 ast-1 hmg-1.2
ceh-6 lin-44 F47G4.4 W09D10.5 xbx-1 coh-1 lim-7 jbts-14 mks-2 T06C12.12 tap-1 dhhc-9 lsy-2 let-4 ebax-1 bbs-2 gpa-9 unc-30 bus-18 arl-3 daf-19 srh-127 F14B4.1 rabr-1 pha-4
ceh-31 pfut-1 clhm-1 egl-30 F48F7.3 dhs-21 lgc-20 lin-66 mks-3 ehn-3 che-2 hlh-6 ift-20 egl-18 bbs-1 C56G2.4 mps-2 tmem-231 mec-8 abch-1 galt-1 srh-219 fax-1 F26E4.3 lpr-1
lgc-27 vps-25 K07C11.10 tmem-218 atg-4.1 hlh-13 kap-1 mksr-2 fox-1 mksr-1 unc-3 Y105E8B.9 twf-2 che-13 strm-1 nab-1 daf-10 ceh-28 unc-86 tba-6 rhgf-2 vab-3 egl-38 sdn-1 mig-17
ceh-37 ceh-22 lgc-28 ces-1 R03E9.2 ceh-36 R04B3.2 lrch-1 ikb-1 mls-1 pha-2 lin-11 lpr-6 lpr-4 bbs-8 srh-244 cav-2 F57B9.1 hlh-14 ZK792.7 bus-17 ergi-1 col-121 cfz-2 srh-25
his-41 ifta-2 mab-21 dyf-1 hbl-1 lim-4 mig-10 nhr-23 T09F5.1 unc-42 ceh-30 nhx-1 pcm-1 frm-2 cope-1 dma-1 cnd-1 nmgp-1 erd-2.1 ceh-34 sym-2

Gene set: muscle cell fate specification (GO:0042694)
